COPII-coated vesicle budding (GO:0090114)
Saccharomyces cerevisiae, YeastEnrichr library GO Biological Process 2018

Set type: genes annotated to a Gene Ontology biological process

Genes (9):
- SEC16 (COPII coat assembly protein SEC16)
- SFB3 (Sfb3p)
- SEC24 (COPII subunit SEC24)
- YPT1 (Rab family GTPase YPT1)
- SEC31 (Sec31p)
- SFB2 (COPII subunit SFB2)
- SEC23 (GTPase-activating protein SEC23)
- SEC13 (GTPase-activating protein SEC13)
- NEL1 (GTPase-activating protein NEL1)
